Gene set: OVKATE (part 2 of 2)
Species: Homo sapiens
Database: Harmonizome dataset CCLE Cell Line Gene CNV Profiles
Description: Human ovarian carcinoma cell line from serous papillary adenocarcinoma. (BRENDA Tissue and Enzyme Source Ontology, BTO_0003503)
Set type: cell line
Association: gene-cell line associations by copy number variation of gene across cell lines
Measurement: copy number variation by microarray

Low copy number, continued:
MIEN1, MIR4728, PGAP3, TCAP, PNMT, PPP1R1B, STARD3, NEUROD2, PPARD, ABCC10, HIP1R, GTF2H3, HCAR3, HCAR1, DENR, CCDC62, CLIP1-AS1, CLIP1, SBNO1, ABCB9, VPS37B, CDK12, MKRN9P, C6orf132, NTS,
RASSF9, NUDT3, RPS10-NUDT3, RPS10, PACSIN1, SMIM29, SPDEF, HMGA1, MIR1275, SNRPC, TCP11, MAPK14, SLC26A8, ZNF268, CCDC59, LGSN, KIF6, BRPF3, TINAG, BMP5, SAYSD1, KCNK5, GRB7, GSDMB, ZPBP2,
MIR5188, UBC, DHX37, LINC00943, HCAR2, GLO1, TRERF1, TBC1D3B, NOS2, MDC1, NRM, PPP1R18, C6orf136, DHX16, TUBB, ATAT1, FLOT1, IER3, GSTTP2, LYRM9, FOXN1, SLC13A2, SPAG5-AS1, SPAG5, RSKR,
PIGS, UNC119, ALDOC, PPY2P, PYY2, RSRC2, ZCCHC8, CCND3, ANKLE2, MED1, CACNB1, ARL5C, RPL19, STAC2, KIFC1, ZBTB9, LEMD2, MLN, LINC01016, BLTP3A, TAF11, ILRUN, LRRIQ1, LOC100131047, LGALS9,
PPIL1, STK38, ETV7, FBXO47, LRRC37A11P, PXT1, SRSF3, CDKN1A, RAB44, AACS, GPR179, MRPL45, SPMAP1, MIR4727, SNORA21, CWC25, PIP4K2B, IKZF3, PSMB3, ORMDL3, PXMP2, LINC00939, ADCY10P1, LOC100128554, KNTC1,
DNAJC27-AS1, MIR4726, MIR4734, PCGF2, CCDC92, LINC00944, KRTAP9-9, MLLT6, CISD3, ERVMER34-1, LINC01618, SFTA2, VARS2, MIR4640, DDR1, GTF2H4, MUC21, GJD3, IGFBP4, RLIG1, CEP290, TMTC3, ZC3H11D, SNORD4B, NEK8,
TLCD1, TRAF4, SNORD42A, SEBOX, MIR4723, SLC46A1, VTN, VMA12, SARM1, TNFAIP1, TMEM97, IFT20, KRT18P55, NLK, SLC5A12, LIN7C, BBOX1, CCDC34, BDNF-AS, FIBIN, RNF8, PIM1, CCDC167, CMTR1, GOLGA3,
KRTAP4-9, KRTAP4-1, KRTAP4-3, KRTAP4-2, KRTAP4-5, KRTAP4-4, KRTAP4-6, KRT10-AS1, KRT39, KRT23, KRT20, KRT26, KRT25, KRT12, KRT10, KRT28, KRT27, KRT222, SMARCE1, KRTAP3-1, KRTAP3-2, KRTAP3-3, KRT40, KRTAP1-5, PSMD3,
CSF3, PLXDC1, GSDMA, LRRC3C, GSTA2, KRTAP9-2, KRTAP9-4, FBXL20, DAXX, ZBTB22, TAPBP, B3GALT4, RPS18, PFDN6, RGL2, WDR46, PHF1, CUTA, MIR5004, LINC00336, GGNBP1, UQCC2, BAK1, POLDIP2, MIR4522,
WSB1, MCCD1, TNXA, CYP21A1P, CYP21A2, NBR1, CCDC200, TMEM106A, METTL25, HLA-DRA, C6orf89, BNIP5, PTP4A1, L3HYPDH, GPR135, RCAN2, DHRS7, LOC100131347, LASP1NB, MIR3925, MLIP-IT1, KITLG, SLC15A4, CHFR, LOC440117,
EPOP, SOCS7, RFLNA, RPL23, WDR35, ZNF664, NR1D1, KRTAP17-1, KRTAP16-1, KRT38, LOC100505782, KRT31, KRT34, KRT37, MUCL3, MUC22, C6orf15, CDSN, HCG27, POU5F1, TCF19, HLA-C, TNS4, HLA-E, GNL1,
MIR877, ABCF1, PPP1R10, MRPS18B, PRR3, DNAH10, SNORD4A, BLTP2, SNORD42B, SDF2, RPL23A, PROCA1, SUPT6H, RAB34, MIR4732, ERAL1, MIR451B, MIR451A, MIR144, FKBPL, ATF6B, MIR3612, BDNF, TMEM217, TBC1D22B,
MDGA1, KRTAP9-1, KRTAP4-12, KRTAP4-8, KRTAP1-3, CCR7, KRTAP4-7, RARA, CDC6, KIAA0586, DACT1, TIMM9, TOMM20L, PSMA3, MIR219A1, HSD17B8, HCG25, VPS52, SLC39A7, RING1, HLA-DPA1, COL11A2, RXRB, AIF1, ITPR3,
SYNGAP1, KRTAP9-8, OR2J3, LOC100129636, ZNF311, OR2W1, OR2B3, LOC401242, TRIM27, OR14J1, OR5V1, OR12D3, OR10C1, OR12D2, OR11A1, TSBP1, GRM4, ANKS1A, SNORD84, NFKBIL1, ATP6V1G2, NCR3, TNF, LST1, LTB,
LTA, NBR2, GUCD1, SNRPD3, MICB, G6PC1, AARSD1, RND2, PTGES3L-AARSD1, VAT1, RPL27, IFI35, PTGES3L, C4B, DXO, WHR1, C4B_2, C4A, MIR1236, BTNL2, SIX1, CCDC175, JKAMP, SIX6, C14orf39,
ATP8A2, ZNF280A, ZNF280B, KRTAP19-8, ZFAND3, TOP2A, DAAM2, PCNX4, LOC606724, SLX1A-SULT1A3, SLX1A, SLX1B, LOC388242, BOLA2, LOC613038, SULT1A4, SULT1A3, BOLA2B, SLX1B-SULT1A4, THRA, RAPGEFL1, EIF1, GAST, KRT33A, KRT32,
KRT35, KRT15, KRT13, KRT19, KRT36, KRT17, KRT42P, KRT16, HAP1, FKBP10, JUP, P3H4, ODAD4, NT5C3B, KLHL10, KLHL11, PSORS1C2, PSORS1C1, FANCF, CCDC179, GAS2, DHRS13, FLOT2, PHF12, MUC15,
MIR610, LINC00189, DST, KRT24, WIPF2, PHF3, ARID4A, HLA-DOA, ACTR10, TBC1D3P5, MIR4646, APOM, LY6G5C, LY6G5B, CSNK2B, GPANK1, C6orf47, HLA-DMB, BRD2, PRAME, LOC648691, OR2H1, DDX39B, ATP6V1G2-DDX39B, SNORD117,
ADORA2A, POM121L10P, BCRP3, GGT1, LRRC75B, LINC00671, AOC4P, RUNDC1, SNORD48, HSPA1B, SKIC2, NEU1, SNORD52, SNHG32, CFB, EHMT2, NELFE, SLC44A4, ZBTB12, C2, CCDC198, NAA30, AP5M1, VWA7, VARS1,
SAPCD1, LY6G6C, LY6G6E, LY6G6D, CLIC1, MPIG6B, DDAH2, LY6G6F, ABHD16A, MSH5-SAPCD1, MSH5, CNTD1, VPS25, WNK4, COA3, AOC2, BECN1, RAMP2-AS1, AOC3, RAMP2, NUTM2G, PSME3, TOP1P2, PIWIL3, TNXB,
HCG23, POM121L9P, CD2AP, SIX4, TRMT5, CDC50B, LHFPL7, PPM1A, GPATCH2, CRYBB3, GRIK1-AS1, GUSBP2, KRTAP7-1, KRTAP11-1, KRTAP21-3, KRTAP21-2, KRTAP21-1, HLA-DQA2, GLP1R, MED24, SCARB1, LINC01012, MIR548A2, GHDC, NKIRAS2,
DNAJC7, CNP, ZNF385C, SMG1P2, KRT14, KRT9, KRTAP4-11, CASC3, MSL1, KIF18A, PSORS1C3, ACLY, SVIP, HLA-L, ZSCAN31, RPP21, ZSCAN9, TOB2P1, ZKSCAN4, ZSCAN26, NKAPL, FAM222B, ZSCAN12, ZSCAN23, SCAND3,
GPX5, CRYBA1, PIPOX, MYO18A, ZKSCAN3, LTN1, LGR4, TRIM40, TRIM10, TRIM15, TRIM26, PI16, MIR4462, ADAM20P1, HMGCLL1, PSMA3-AS1, DNAH8, ZNF184, ZNF391, ZNF204P, TP53I13, GIT1, ABHD15, CORO6, POM121L2,
VN1R10P, H4C9, H2BC11, H2BC12, H2AC12, H2AC11, MIR3143, PRSS16, HLA-DMA, LOC100270746, LOC554223, HCG4, HLA-G, MTCH1, UBD, GABBR1, HLA-F, MAS1L, POM121L1P, GGTLC2, PNPLA1, HLA-B, HSPA1A, HSPA1L, LSM2,
EXOC5, SUSD2, CYYR1, GGT5, OR2B6, OR2B2, H3C12, H2BC17, H2AC17, ZNF165, ZSCAN12P1, LOC100128531, SLC38A6, GC, RNU6-16P, SGSM1, AMBN, UGT2B11, C4orf33, LINC00507, KRTAP8-1, LOC440434, SEC14L2, CCDC157, KIAA1656,
RNF215, MTFP1, SRCIN1, LASP1, SGPP1, WDR89, UGT2B4, ADAMTS1, FDCSP, ODAM, HCRT, KCNH4, HSPB9, KAT2A, RAB5C, DHX58, STAT5B, LINC00974, C22orf46P, JADE1, SNU13, RWDD2B, USP16, CCT8, MAP3K7CL,
RFPL1S, RFPL1, MUC7, SLC17A6, ANO5, ZSCAN16, ZKSCAN8, PGBD1, GPX6, SEZ6, C17orf78, DUSP14, BACH1, TRIM31, ERH, SLC39A9, POLR1H, PPP1R11, PLEKHD1, ADAM21, SUSD6, LOC100289511, SRSF5, SLC10A1, AGPAT1,
RNF5, EGFL8, PPT2-EGFL8, PPT2, LOC100507547, PRRT1, EXD2, CCDC177, MIR3653, SNORD125, AP1B1, AGER, PBX2, GPSM3, ATP5PF, GABPA, ANKRD13B, PSMB8, TAP2, PSMB8-AS1, BAG6, SNORA38, SELENOM, INPP5J, MOG,
ZFP57, KRTAP9-3, UPB1, HTATIP2, PRMT3, SF3A1, OSM, CASTOR1, TBC1D10A, LIF, DBX1, MNAT1, UQCR10, ASCC2, ANKRD50, TEF, HSD17B1, NAGLU, CNTNAP1, PLEKHH3, CCR10, TUBG2, PSMC3IP, COASY, MLX,
TUBG1, EZH1, ZC3H7B, H4C12, H2BC15, H2AC15, CHADL, H4C11, H3C10, LOC100131289, H2BC13, H2BC14, H2AC13, H2AC14, MTMR3, H1-5, H2AC16, H4C13, H3C11, VTI1B, ARG2, RDH11, PIGH, FGD2, TOB2,
PHF5A, MIR155, LINC00515, KLHL29, HSPA4L, PLK4, SLC25A31, FAT4, INTU, MIR2054, DCK, LINC03033, CSDC2, PMM1, POLR3H, XRCC6, ACO2, DESI1, UTP3, JCHAIN, ENAM, KRTAP20-3, KRTAP20-2, KRTAP26-1, KRTAP20-4,
KRTAP6-3, MIR4327, KRTAP13-2, KRTAP20-1, KRTAP27-1, KRTAP22-1, KRTAP22-2, KRTAP23-1, KRTAP6-2, KRTAP6-1, CLDN17, KRTAP13-1, KRTAP13-4, KRTAP13-3, KRTAP15-1, MIR423, MIR3184, NSRP1, SLC6A4, BLMH, SLC35E4, SEC14L4, SDC4P, MORC2-AS1, SEC14L3,
SEC14L6, TCN2, PES1, MORC2, MIR3200, ARHGAP23, LINC00314, KAAG1, MRS2, NCOR2, ALDH5A1, HDGFL1, NRSN1, ADAMTS5, MIR4759, ARMH4, GOSR1, MRGPRX2, SULT1B1, CABS1, CSN2, CSN1S1, HTN1, HTN3, CSN1S2BP,
PRR27, STATH, EIF2S1, PLEK2, ABHD18, MFSD8, HNF1B, DDX52, ZMAT5, CAVIN1, OPRPN, MRPL39, NUFIP2, LHX1, SLC25A51P1, HEMK2, TRIM39-RPP21, TRIM39, RNF39, NIPSNAP1, DHRS11, MRM1, LINC00161, PIGW, GGNBP2,
LOC400927, ADAM21P1, COX16, SYNJ2BP, ZNHIT3, APOBEC3B, ABT1, ZNF322, NEFH, TUG1, MIR4486, MIR4694, LOC100126784, HLA-DPB1, NAV2-AS5, RHBDD3, JAM2, SMTN, CD109, PRRC2A, EEF1A1, SLC17A5, SNORD32B, OR2H2, PLA2G3,
NOL12, GGA1, SH3BP1, IFITM4P, LINC01015, CDC42EP1, LGALS2, LGALS1, TEX21P, UGT2A3, L3MBTL2, KRTAP24-1, KRTAP25-1, LINC00307, CLDN8, CABP7, YWHAEP7, HORMAD2, MIR5010, RETREG3, RANGAP1, MIR3928, LINC00158, MIR155HG, RNF185,
TBC1D29P, GRSF1, DRG1, PIK3IP1, PATZ1, LIMK2, LINC02393, PPP2R5E, KRTAP19-7, SPRY1, KRTAP19-2, KRTAP19-3, KRTAP19-1, KRTAP19-6, KRTAP19-4, KRTAP19-5, MN1, CARD10, TMIGD1, MFNG, LINC01091, DUSP18, GAL3ST1, ACOT13, TDP2,
C6orf62, OSBP2, OCLN, CPD, ATP6V1D, ZDHHC13, SULT1E1, KRTAP1-1, CSN1S2AP, HERC2P9, STAT3, MIR4482, GSTO1, MIR609, MIR936, COL17A1, SFR1, SLK, SRRD, HPS4, TFIP11, ASPHD2, SYNRG, KRT33B, CBX6,
MIR2909, DMC1, KDELR3, MIR4523, MIR5009, SNORD43, SNORD83A, SNORD83B, SNORD139, CGAS, KHDC3L, OOEP, DDX43, MTO1, ATF4, RPS19BP1, PTH, COPB1, CALCA, CALCB, MIR659, MIR658, THOC5, ANKRD54, GALR3,
SYNJ2BP-COX16, LOC391322, GSTT1, H1-0, GCAT, H3C8, H2BC10, H4C7, H4C6, HMGN4, HCG11, H3C7, LOC285819, H2BC9, BTN1A1, BTN2A2, H2AC4, BTN3A2, BTN2A3P, GAS2L1, RASL10A, NOTCH4, H2AC2P, SLC17A4, SLC17A1,
EMID1, EWSR1, BTN3A3, IFT27, LL22NC01-81G9.3, CYTH4, CHURC1, GPX2, HLA-F-AS1, RAB15, MIR4706, FNTB, LOC100506321, CHURC1-FNTB, AKAP5, ZBTB25, CIMIP4, TST, MPST, CSF2RB, NCF4, KIAA1671, ZBTB1, HSPA2, PPP1R36,
PDXP, YWHAH-AS1, YWHAH, HIF1A-AS2, MTHFD1, HLA-DRB5, RAC2, ATP6V0A1, SSTR3, SLC25A17, IL2RB, RDH12, FOXRED2, MIR4766, DNAJB7, ST13, XPNPEP3, SLC4A4, SH3GL1P2, LOC494141, LDHA, SAA2-SAA4, SAA4, SAA2, SAAL1,
MRGPRX3, SAA3P, SAA1, CACNA1C-IT3, KCTD20, CACNA1C-AS4, PDE3B, CYP2R1, SERTAD4BP, DPPA5, KHDC1, GMNN, KIAA0319, TMEM98, CCDC134, RHOJ, EFCAB5, DCP1B, STAT5A, LINC00940, NDUFB8, HIF1AN, WNT8B, SLF2, KAZALD1,
TWNK, MRPL43, SFXN3, MIR608, PDZD7, LZTS2, SEMA4G, CFAP43, KSR1, CRYBA4, CRYBB1, MIR548J, MAX, DDX17, AATF, DCAF5, DNAL4, NPTXR, SUN2, FAM227A, CBY1, EIF3L, RTN1, TOMM22, JOSD1,
METTL15, MAFF, KHDC1L, TMEM184B, CSNK1E, HCG18, HCG17, MIR33A, EIF3D, ZFP36L1, RASSF10, FBXW4P1, SEPTIN3, HLA-J, POLE, RIPOR2, C22orf23, POLR2F, AP1B1P1, MIR3199-1, MIR3199-2, PITPNB, RFPL2, MICALL1, RFPL3S,
RFPL3, RTCB, H4C8, H3C2, BTN3A1, H1-2, H4C2, H1-1, H4C1, H3C1, SLC17A2, TRIM38, E2F8, CSRP3, TTC28-AS1, HLA-DPB2, FAM90A1, COL12A1, LOC100506804, COX7A2, H2BC1, H2AC1, SLC17A3, CMAHP, SCGN,
LINC00240, MIR4708, ZFP1, FUT8-AS1, ZNRF1, BAG1, SPINK4, MLKL, LDHD, MIR4282, MIR30A, APOBEC3G, APOBEC3F, MIR548D2, MIR548AA2, MIR4764, XBP1, NFX1, AQP7, CCDC117, GPHB5, MIR30C2, OGFRL1, SUPT3H, LOC100507424,
CHMP5, RHNO1, CACNA1C-AS1, SMIM45, TULP3, NRIP2, LOC283440, ITFG2, FKBP4, BTBD10, PGRMC2, SEC31B, C11orf58, PIK3C2A, INA, C22orf31, PCGF6, CBX7, SHISA8, SREBF2, RBX1, SPTY2D1, TMEM86A, UEVLD, TSG101,
MISFA, LDHAL6A, IGSF22, CRLF3, MYOD1, MRGPRX4, KCNC1, TPH1, ME3, MARVELD3, ZNF821, IST1, ATXN1L, SNORA70D, PHLPP2, SNORD71, TMTC2, CFAP58, TAT, ZFYVE26, MOB1B, NLE1, RAD51D, FNDC8, SLC35G3,
UNC45B, FAM86FP, PRL, NBAT1, CENPM, CCL11, CCL2, CCL8, ZNRF3-AS1, SLFN14, PEX12, SNORD7, STN1, CCL15, CCL16, CCL18, CCL23, CCL3, SLFN12L, MIR632, C17orf75, ZNF705A, USH1C, SLC16A8, AMTN,
PSMD7, DNAJA1, SNORA12, CHUK, LARP1B, BLOC1S2, CWF19L1, OLMALINC, SCD, BAIAP2L2, FAM135A, SDHAF4, CSN3, WBP2NL, FAM66C, UGT2B7, LOC100506472, TAB1, MIEF1, RPL3, MGAT3, CES5AP1, ZDHHC8BP, LINC00958, PSMA1,
RRAS2, MIR4534, SOX10, SMU1, GCLC, GALNT16, SOX4, SLC8A3, SLC5A4, LOC339666, H1-3, NAV2-AS4, ENTHD1, CDC50A, FOXM1, KCNIP2-AS1, KCNIP2, HPS6, MIR3158-1, MIR3158-2, OGA, FGF8, NPM3, PSMB9, GABARAPL2,
POLL, FBXW4, DPCD, CCDC107, SIT1, RMRP, ARHGEF39, TESK1, MIR4667, CD72, CIMIP2B, LMBRD1, TIMP3, ARGFXP2, RHOT1, CCDC196, CREB3, TLN1, TPM2, CA9, PVALB, CHST5, MSMP, GBA2, NPR2,
RGP1, SPAG8, FAM221B, HINT2, RFWD3, PLEKHG3, HRCT1, SPAAR, OR13J1, TMEM8B, MIR3909, TOM1, KCTD17, FA2H, APOBEC3H, LINC00472, OR2S2, SLC6A5, ISX, LOC100506172, DEPDC5, CHST4, ZNF19, ZNF23, MIR4719,
ID4, HCCAT5, C1QTNF6, CALHM3, NEURL1, NT5C2, NCR3LG1, OR7E14P, NUCB2, RPEL1, OTX2-AS1, TMPRSS6, PISD, TAF5, NPFFR2, SPSB2, IFFO1, GAPDH, ATN1, C12orf57, MRPL51, SCARNA10, NCAPD2, TPMT, NHLRC1,
MIR1307, ATP5MK, VAMP1, CD27, TAPBPL, CD27-AS1, PTPN6, MIR200C, MIR141, RPL13P5, DSTNP2, PHB2, SCARNA12, ENO2, PARVA, HLA-DOB, EMG1, LDHC, LRRC37BP1, GTF2H1, PSMD11, CDK5R1, AP1G1, SNAPC1, SYT16,
SPMIP5, PNLIP, PNLIPRP1, PNLIPRP2, HSCB, PNLIPRP3, CCDC172, VAX1, MIR3663, ZNF830, LIG3, CCT6B, RFFL, RAD51L3-RFFL, DCAF12, LBX1-AS1, LBX1, TMEM132E-DT, TLX1NB, TLX1, MIR1281, ESR2, CCL5, HEATR9, LYZL6,
CPNE5, HFE, H1-6, H4C3, AQP3, PPM1F, TOP3B, CCL7, AA06, SPACA3, SENP6, ANO3, ATP8B5P, CCL14, CCL15-CCL14, CLDN5, DLC1, LINC00895, ZNF207, SPECC1L, PICK1, MIR3649, EMX2, PEX26, TUBA8,
EMX2OS, LRTM2, NKX2-3, ERLIN1, HPS5, SLC25A28, CUTC, PKD2L1, FBXL14, CHCHD10, C22orf15, MMP11, VPREB3, ZNF70, CMTR2, SPTB, PKD1P1, KCNQ5-AS1, HCG22, UGT2A2, DRICH1, SWAP70, LOC440028, OR2J2, ERVFRD-1,
SMIM13, APOBEC3A_B, GTPBP1, AP2B1, BMAL1, B4GALT1, HCG9, SUGT1P1, ANKRD18B, CACNA1I, LOC100130899, RNF144B, GARIN2, RSPH14, GNAZ, H3C6, FBXO7, ANXA2P2, TAOK1, PTENP1, PRSS3, MIR3941, PLEKHA1, ARMS2, TERF2IP,
KARS1, C22orf42, NSMCE4A, ADAT1, LOC100130357, HMGXB4, ATE1, TMEM229B, LRRC74BNL, NOL7, RANBP9, SIRT5, TBC1D7, P2RX6, FKBP5, LOC285847, RASD2, SERPIND1, MCM5, SYNE2, ACTR1A, APOL6, AS3MT, CYP17A1, GLG1,
CACNG2, NANOS1, PRLHR, FAM204A, CNNM1, RPS13, MON1B, GOT1, R3HCC1L, CHEK2, MIR1287, MIR4685, HPS1, RUFY3, ING4, SLC2A11, MIF, POM121L4P, ACRBP, MIF-AS1, TPI1, FAM8A1, KDM1B, NOP2, LPAR5,
CHD4, SCARNA11, KIF13A, NUP153, NANOG, NANOGNB, C1RL-AS1, C1RL, RBP5, C1R, CD163, PLEKHG6, TNFRSF1A, CLSTN3, LPCAT3, DEK, C1S, SCNN1A, LRRC23, DPPA3, APOBEC1, GDF3, P2RX6P, SLC7A4, RBM24,
TIAL1, ZNF664-RFLNA, LOC339622, LAG3, PTMS, BAG3, PIANP, MLF2, MYO1D, GP1BB, SEPTIN5, SEPT5-GP1BB, SH3PXD2A-AS1, INPP5F, MIR4682, MCMBP, ENO4, HSPA12A, RNF182, MIR2110, TDRD1, MIR4483, PLEKHS1, DCLRE1A, NHLRC2,
ADRB1, CASP7, FOXJ2, C3AR1, CLEC4A, POU5F1P3, SLFN5, NECAP1, BTRC, TMEM132E, UBAP1, MYORG, SPMIP6, RDM1, NUDT2, GPLD1, TAF15, MMP28, PGBDF, RASL10B, GAS2L2, SPATA31F2P, PDZD8, UFD1, DNAJB5,
OR51A2, MEI1, FANCG, ATOSB, VCP, STOML2, PIGO, DMBT1L1, SPATA31G1, ENTPD7, SPATA31F1, CCL21, CCL19, CCL27, IL11RA, COX15, YPEL1, IGLL1, ADIPOR2, CPN1, LINC00942, BMS1P20, CNTFR-AS1, DNMBP-AS1, DAAM1,
COL9A1, RGL4, PAX2, SMAP1, UGT2A1, PHF24, C10orf88, ADRA2A, FAM24A, MTRNR2L8, MIR4485, ADM, RPL13AP6, SBF2-AS1, TNFRSF13C, CYP2C8, GRK3, MIR4680, BBIP1, PDCD4-AS1, ELOVL2, FAM24B, LOC399815, KCNJ4, SCLT1,
TMEM14B, MAK, SMNDC1, PEX5, ACSM4, MIR548A1, DGKI, PALS1, TMEM170A, TMEM170B, ACSM6, APP, SYTL5, CD24, MIR146B, NOL6, SLFN11, GRAP2, H2BC4, H2AC6, SMOC1, PHETA2, SMDT1, NAGA, PDGFB,
SLC35F4, MIAT, NOLC1, PPRC1, LDB1, BTBD16, ELOVL3, TAP1, CYP2D6, CYP2D7, PITX3, OGFRP1, CD4, SSH2, SFI1, PIPSL, SLC35G1, TCF20, SNAP29, ADSL, H2BC8, H2AC8, CRKL, WDR59, CTRB1,
CTRB2, BRI3BP, BRCA1, SNORD121A, CLEC4C, SUFU, SNORA19, TRIOBP, BORCS7-ASMT, BORCS7, DERL3, PRDX3, SOX6, PYROXD2, TXN2, RAB11FIP2, CNNM2, ELFN2, ZNF384, GNB3, GPR162, P3H3, PRR14L, MIR301B, MIR130B,
TMEM191A, LRRC74B, SMR3A, NUDT7, SERGEF, MCHR1, GPAM, DHODH, TBX1, ADD3-AS1, CD83, SEC23IP, MCUR1, BTBD9, SHTN1, KCNK18, HABP2, TRUB1, KRTAP2-4, FHIP2A, VWA2, ENHO, KIF24, DNAI1, FAM219A,
PLCE1-AS1, SMR3B, RAD52, CYP26A1, HHEX, RPP25L, C22orf39, MRPL40, UNC13B, C10orf120, CCL4, DGCR6L, MIR1286, RTN4R, CCL13, AIFM3, CCL1, GALT, SIGMAR1, C11orf16, SCUBE2, KRT8P41, NRIP3, MIR5691, TMEM9B,
WEE1, MIR648, ABCC2, FLJ41941, HTR1B, TPST2, KLHL22, IKZF5, PSTK, CEP55, CUZD1, GUSBP11, ZBED5-AS1, SNORD97, EIF4G2, ZBED5, RNF141, LCOR, CLEC6A, LYVE1, CD163L1, FAM24B-CUZD1, SEZ6L, MARCHF5, TMEM14C,
MARK2P9, C10orf95-AS1, C10orf95, CDCA3, SACK1F, USP5, CYP26C1, RHBDL3, NFKB2, PSD, FBXL15, CUEDC2, SLC68A1, SMC3, ADD3, MIR4639, MYLIP, DUSP5, BPIFC, NDUFA6, APTX, ARMH3, MRTFA, TACC2, FRA10AC1,
ASCL3, CLEC3A, CC2D2B, ENTPD1, TSSK2, ESS2, BTN2A1, TCTN3, SH3GL1P1, LRRC37B, SUZ12, H4C4, H2BC6, H4C5, H3C4, H2BC7, H2AC7, GFOD1, THAP7-AS1, TMEM231, HMOX1, HIC2, MIR4299, FLJ43879, BLNK,
RECK, CCHCR1, NPY2R, LOC340017, ANKRD2, C10orf62, MB, APOL5, UBTD1, ARL3, SFXN2, EIF3A, XPNPEP1, SYCE1L, SFXN4, MIR4681, GOLGA7B, MARVELD1, CRTAC1, DENND10, CACUL1, KRTAP2-3, MIR346, CD9, LTBR,
PLEKHH1, TBC1D12, PMFBP1, COPS7A, ANKRD62P1-PARP4P3, PKD1L3, CABIN1, CECR2, GFRA1, ATP6V1E1, MIR4761, GRIK1-AS2, NRAP, AKIP1, ADORA2A-AS1, SNORA3A, RPL27A, SNORA3B, TRIM66, DKK3, NOC3L, ZDHHC6, ZNF74, MYO6, PDCD4,
ZNRF3, FAM245A, FILIP1, SLFN12, PLRG1, FGG, FGA, IMPG1, TEFM, SCARNA27, EEF1E1, PIP5K1P1, BLOC1S5, EEF1E1-BLOC1S5, ZNF143, LOC644656, DNMBP, SORBS1, MIR3157, KCNA5, BUB3, HMX2, ZNF518A, CCNJ, GSTO2,
CSNK2A3, FRAT1, FRAT2, SHOC2, EDN1, SPON1, CLEC4E, CLEC4D, AICDA, MFAP5, MIR3198-1, TNKS2, NUDT9P1, PPP1R3C, FGFBP3, BTAF1, TFAP2A, TFAP2A-AS1, MIR5689, LINC00518, PAK1IP1, FAR1, EXOC6, LINC00858, GHITM,
GPR15LG, LRIT2, LRIT1, CDHR1, WDR11, CPEB3, SYNGR1, MAB21L2, CFDP1, GMPR, RIC3, ADAMTS18, SLC5A1, CTR9, NDUFA6-DT, CYB5R2, LGI1, RBMXL2, ZNF214, OR10A2, OR10A4, OR2D2, OR2D3, DGCR11, OR10A6,
HELLS, NLRP10, GSC2, H1-4, PRR5-ARHGAP8, VPREB1, KCNA1, TIGAR, MAP9, EIF3F, SNORD73A, DNTT, MIR2467, OPALIN, RUSC2, UBE2R2, KREMEN1, MORN4, EXOSC1, PGAM1, HOGA1, ZDHHC16, TRIM8, WAPL, PRMT8,
PARP11, DCTN3, AVPI1, PI4K2A, ARID3C, HCP5, HCG26, SLC18A2, SDF2L1, MED15, HMGN3-AS1, HMGN3, PRSS48, MIR4733, HYDIN, ERP27, DPRXP4, ADAP2, SFRP2, RNF175, TLR2, NAF1, MIR3688-1, MIR3688-2, LARGE-AS1,
KDM5A, ABRAXAS2, OAT, IRAK1BP1, THAP7, SLFN13, FGB, LZTR1, LRAT, RBM46, CDC45, IPO7, SNORA23, ATAD5, HIF1A, GRIA2, MICAL3, SCARF2, SLIT1-AS1, GPR26, PCGF5, IRAG1-AS1, CYP2C9, BID, TADA2A,
DERA, GCM2, HECTD2, TXNDC5, NLRP14, SLC2A3, TEX36-AS1, LINC00987, PZP2P, PZP, HULC, RIT2, SLC35B3, GLRB, RPP30, PDGFC, RAB36, SMCO3, H2AJ, H4C16, WBP11, H3C3, H2BC3, DGCR5, C4orf46,
ETFDH, PDLIM1, PPID, LINC00937, RNU12, WDR11-DT, ATP5MGL, CYB5R3, CCKBR, OVCH2, SMPD1, APBB1, CAVIN3, CNGA4, OR52N2, OR52E6, INSC, OR10A3, OR5P3, GBF1, ALDH18A1, TRIM6, TRIM6-TRIM34, TRIM5, TRIM34,
CCSER2, H2BC5, UTP6, COPRS, PTPN5, FGF23, FERRY3, RAD51AP1, KCNA6, GALNT8, NDUFA9, DYRK4, FGF6, TWIST2, MIR4269, RPS3A, RIMKLB, MMS19, ANKRD1, OR6A2, OR2AG1, CNTNAP4, A4GALT, CRYBB2P1, WBP1L,
IFIT5, TM9SF3, ACSL5, SFRP5, ZFYVE27, KRTAP2-2, RXFP1, TXNL4B, MICA, MIR4441, CYP2C19, DENND5A, RHOG, PGAP2, MIR4295, OR10A5, HSFY1P1, TMEM215, SH3D19, LOC284865, LINC00896, CLEC1A, CLEC7A, ART4, ARHGDIB,
KLRC4, USP47, CYP2C18, VAT1L, CECR3, RNF135, TECTB, STK33, NOMO3, KLRC3, PHC1, M6PR, A2M-AS1, GVINP1, MRPL17, TDO2, ASIC5, GUCY1B1, LCA5, AFG2A, CCDC77, CLEC2D, NKX1-2, EEF1AKMT2, FAM53B,
COMT, SLC6A13, NRN1, MIR185, ELOVL4, CNTFR, HMX3, TMEM144, PRKCH, SNRNP48, ACADSB, RBP4, CHST15, FFAR4, ZRANB1, MIR650, ANXA2P1, EIF4ENIF1, STRAP, MIR4296, EPS8, LINC00502, FLJ37035, TEX36, MMP21,
LOC283038, EDRF1, RGR, ARHGAP19, TAF1L, OR52E4, OR56A3, OR56A5, C12orf60, TUB, ADTRP, PHIP, RNPEPL1, SRP9, LOC100294145, CLEC9A, CLEC2A, CLEC2B, CLEC12B, CLEC12A, KLRF2, KLRF1, PP14571, MIR149, OR2AG2,
C11orf42, TRIM3, RRP8, FHIP1B, TIMM10B, OR52W1, ILK, ARFIP2, UBQLN3, UBQLNL, OR52B6, OR52H1, OR52N4, OR56B1, OR52D1, SIPA1L3, OR51I1, OR51B4, OR51B6, OR51B2, OR51M1, OR52B2, PDE6C, OR56A1, OR56A4,
FLJ37201, LINC00865, KIF20B, OR7E12P, MRGPRG, MRGPRE, MRGPRG-AS1, SSR1, RIOK1, ZNF195, AKAP3, CAGE1, RREB1, RRP12, MGC16025, UBAP2, LOC100506082, GASK1B, KRTAP5-AS1, KRTAP5-4, KRTAP5-1, KRTAP5-2, DUSP8, KCNJ11, NUP98,
ART1, MIR107, CHRNA10, OPN4, ABCC8, GRID1-AS1, SDR42E1, GLT1D1, MAF, UGT2B28, YDJC, TIGD4, BMP6, PLEKHA7, MIR4687, HDHD5-AS1, POLDIP3, TMEM121B, CD69, TH, TRPM5, INS, TSPAN32, ASCL2, C11orf21,
CD81, MIR4686, TSSC4, ZDHHC8, LOC388849, TRMT2A, RANBP1, MIR3618, AMPD3, KLRD1, GABARAPL1, PDE6H, KLRK1, KLRC4-KLRK1, CCDC186, MGP, CAP2, TMEM191C, AFAP1L2, DCHS1, TPP1, LINC00612, FUT8, TAF10, RAPGEF2,
KCNQ1DN, CCT8L2, LOC374443, TPBG, IBTK, HLA-DQB2, SLC16A12, OR52K1, TRIM21, OR51D1, TRIM68, OR51E2, OR52I2, OR52I1, TIAM1, FAM217A, FAM50B, HIVEP1, B3GAT2, FNIP2, NTF3, TENT5A, UROS, MIR3691, CIMAP1B,
MIR4484, BCCIP, PPP1R3G, AMH, MIR4321, ADA2, DYNLRB2, RBFOX2, D21S2088E, PLEKHJ1, MIR1227, EP300, A2M, MDFI, BCL2L13, ACTN1, COL19A1, HECTD2-AS1, TKTL2, LMO1, TMA16, ART5, OR51F1, RIPPLY2, OR52L1,
CYB5R4, TUBB2B, LINC01011, TUBB2A, LOC100507194, AGXT, NQO2, MAB21L4, HTATSF1P2, DUSP28, CAPN10, GUCY2C, GADD45B, MYO18B, CLEC1B, APOL2, HPX, FAM25A, MAGOHB, KLRA1P, DGCR2, OR52B4, OR56B4, OR51Q1, OR51I2,
PPIL2, FGFR2, MGST1, GLUD1, TSSC2, KRTAP2-1, LOC150935, CALB2, MIR4440, KRTAP5-5, RRM1, CTSD, IFITM10, LMNB2, TIMM13, SPPL2B, LSM7, KRTAP5-3, PANK1, IFIT1, IFIT1B, HSD17B2, UBE2L3, ARFGAP3, MND1,
TRIM2, PIK3AP1, PRIM2, IL17RA, MIR193A, MIR4725, CLECL1, MIR365B, A2ML1, IGF2, INS-IGF2, MIR483, IGF2-AS, FHIP1A, MIR1306, TAS2R10, TAS2R8, TAS2R9, TAS2R7, TXNRD2, OR51E1, KLRC1, STYK1, OR52J3, OR52E2,
MMP26, OR51L1, DTNBP1, KIF11, PRH1, TAS2R13, PRR4, KLRB1, TAS2R50, OR52K2, PRH2, TAS2R14, TAS2R42, BPHL, RIPK1, SUZ12P1, OR52M1, DSP, TTK, PRP4K, ECI2, LOC200772, LINC00317, WNT5B, PRSS35,
DHX32, RPP40, LY86, CPXM2, SF3A2, DOT1L, SYCP2L, BCAR1, HBB, HBBP1, HBD, OR52A1, OR52A5, C6orf52, CECR7, HBE1, FHDC1, OR51T1, OR51S1, OR51F2, OR52R1, LINGO3, OAZ1, JSRP1, PEAK3,
MRAP2, MIR4645, SERPINB9, SERPINB9P1, SERPINB6, TBX18, GPR35, PLBD1, RERG, HTR7, GPC1, SNCG, ADIRF, MMRN2, IDE, PKDREJ, GTSE1-DT, CDPF1, TRMU, GTSE1, APOL1, KRTAP5-6, FAM99B, FGF7P6, MIR4298,
CLIC5, TMPRSS9, TNNT3
